regulation of heart rate by chemical signal (GO:0003062)
Rattus norvegicus, miEAA, GO Annotations indirect mature

microRNAs (3):
rno-miR-103-3p, rno-miR-107-3p, rno-miR-19b-3p
